# MP:0000285 abnormal heart valve morphology

Organism: Mus musculus
Source: Enrichr library MGI Mammalian Phenotype 2017
Set type: genes associated with a phenotype

Genes (26):
Adam17, Adam19, Adamts9, Arsb, Col2a1, Cxadr, Efnb2, Ep300, Frem2, Hbegf, Ighmbp2, Kctd10, Kl, Matr3, Ntf3, Ntrk3, Rbp4, Postn, Sema3c, Sgsh, Slc6a4, Smad6, Tax1bp1, Zbtb14, Zfpm2,
Zmiz1
